Huntington's Disease-Like Syndrome
Homo sapiens, Rat Genome Database disease ontology annotations

Identifier: DOID:9007282
Synonyms: Huntington's Disease-Like Syndromes; Huntington's Disease Phenocopies; Huntington's Disease Phenocopy Syndromes; Huntington Disease-Like Syndrome; Huntington Disease-Like Syndromes
Parent terms: is a syndrome; is a Nervous System Heredodegenerative Disorders
Evidence codes: IAGP association of genotype and phenotype

Genes annotated directly (1):
- PSEN2 (presenilin 2): IAGP from ClinVar PMID:28492532
